ANABASAMINE HYDROCHLORIDE
Homo sapiens, Probes & Drugs

Targets (5):
- ALDH1A1 (aldehyde dehydrogenase 1 family member A1): biochemical pActivity 4.58
- CYP3A4 (cytochrome P450 family 3 subfamily A member 4): biochemical pActivity 4.9
- FBXO3 (F-box protein 3): biochemical pActivity 4.7
- KDM4E (lysine demethylase 4E): biochemical pActivity 4.55
- RECQL (RecQ like helicase): biochemical pActivity 6.4
